sphingosine 1-phosphate
Homo sapiens, Harmonizome dataset Guide to Pharmacology Chemical Ligands of Receptors

A phosphosphingolipid that consists of sphingosine having a phospho group attached at position 1 (Chemical Entities of Biological Interest Ontology, CHEBI_37550)

Link: http://www.guidetopharmacology.org/GRAC/LigandDisplayForward?ligandId=911
Set type: ligand (chemical)
Association: receptor-ligand (chemical) associations by expert curation
Measurement: association by literature curation

Genes (10):
GPR12, GPR3, GPR6, GPR63, P2RY10, S1PR1, S1PR2, S1PR3, S1PR4, S1PR5
